Organism: Homo sapiens
Source: Enrichr library Rummagene transcription factors
Set type: gene sets mined from supplementary tables of open-access papers
Resource: https://rummagene.com/

Genes (101):
MAP3K7CL, GP9, CTTN, H3C14, SPOCD1, GFUS, ITGB5, HBQ1, FKBP8, GUK1, ENKUR, PLEK2, TRIM58, UBA52, H3C2, OR2W3, UBXN6, NT5M, BCL2L1, SLC6A8, GNG11, DPM2, UBL4A, OSBP2, SHARPIN,
PF4V1, POLL, MFSD2B, BEND2, TAL1, SMOX, LYL1, STRADB, H3C15, TPGS2, PRKAR2B, SH3BGRL2, SELENBP1, HBA2, CMTM5, MYLK, TSPAN9, PSMF1, PLVAP, MYL4, ABLIM3, IFIT1B, NRGN, CTDSPL, GMPR,
ANK1, SNCA, GYPC, DCAF12, GSPT1, XK, GFI1B, ACRBP, BAG1, SLC25A39, TNS1, RUNDC3A, TSPAN5, CA1, SMIM5, HBA1, MIMS2, PDZK1IP1, KRT1, EIF2AK1, SLC4A1, FAXDC2, FBXO7, LTBP1, IFIT1,
ALAS2, ASCC2, TMEM40, SPARC, TMOD1, EPB42, SMIM24, HEMGN, HAGH, PEAR1, PBX1, UBB, GATA1, PF4, H3C13, GLRX5, TESC, NPRL3, DMTN, KLF1, VWCE, AHSP, CDC34, TMCC2, CAVIN2,
PTCRA

Gene list: PMC4580625-pone.0138726.s006.xlsx-Immune Molecular modules-KLF1 Mod KLF1
Study: PMC4580625
